Organism: Homo sapiens
Source: Harmonizome dataset GeneSigDB Published Gene Signatures
Set type: PubMedID
Association: gene-PubMedID associations by PubMedID of publication reporting gene signature
Measurement: association by data aggregation

Genes (473):
AASS, ABAT, ABCB11, ABHD2, ABLIM3, ACAA1, ACAA2, ACACA, ACACB, ACADL, ACADM, ACADS, ACAT1, ACLY, ACSL1, ACSS3, ADGRA3, ADK, ADM, AGL, AGPAT2, AGXT, AKR1C3, AKR1D1, ALAS1,
ALCAM, ALDOB, ALPL, ANG, ANGEL2, ANGPTL4, ANKRD27, ANO1, ANXA10, APOF, AQP3, ARHGEF26, ARID4B, ASAP2, ASPSCR1, ASS1, AVL9, AZGP1, BAMBI, BBOX1, BCAM, BEX1, BMERB1, BRD3, C1R,
C1RL, C6, C8A, C8B, C8G, C9, CA2, CAMSAP2, CAP2, CBS, CBX1, CBX5, CBX6, CCT3, CD14, CD24P4, CD46, CDA, CDC23, CDC37L1, CDK4, CEP68, CETN2, CETP, CFHR4,
CFP, CHST7, CIDEB, CKAP4, CKB, CLEC1B, CLEC4M, CLIC1, CLMN, COL15A1, COQ8A, CP, CPD, CPEB3, CPT2, CREB3L2, CREM, CRHBP, CRIM1, CRIPTO3, CRP, CS, CTH, CTPS1, CXCL14,
CYP1A2, CYP26A1, CYP2A7, CYP2B6, CYP2C18, CYP2C19, CYP2C8, CYP2D7, CYP2J2, CYP39A1, CYP3A5, CYP4F11, CYP4F2, DAO, DCP2, DCPS, DDHD2, DDT, DENR, DHODH, DHRS1, DHTKD1, DKK1, DLG5, DLK1,
DNASE1L3, DRAM1, DZIP3, ECM1, EEIG1, EHD3, EHMT2, ELP1, EMCN, ENDOG, ENO3, EPCAM, EPHA2, ERG28, ETFDH, ETNPPL, ETS2, ETV1, EXT1, F11, F9, FAAH, FAHD2A, FAM149A, FASN,
FBP1, FCGR2B, FCN2, FCN3, FDFT1, FDPS, FETUB, FKBP1B, FNBP1L, FOXO1, FXR1, FXYD1, GABBR1, GADD45G, GAREM1, GBA3, GCDH, GCGR, GCH1, GHR, GJA1, GLS2, GLUL, GLYAT, GMNN,
GNE, GNMT, GNPAT, GORASP2, GOT1, GPC3, GPD1, GPLD1, GPR88, GRAMD1C, GRAMD4, GREB1, GREM2, GSTT2, GSTZ1, GYS2, HAAO, HABP2, HAGH, HAL, HAO2, HDAC2, HEATR1, HGD, HGFAC,
HIP1, HMGA2, HMGCR, HMGCS1, HMGN4, HP, HPGD, HPX, HRG, HSD17B6, HSP90AB1, HSPA2, HSPB1, ID2, IGF1, IGF2BP2, IGFALS, IGFBP3, IL13RA2, IL1RAP, IL4R, ILF2, IMPDH2, INHBB, INPP1,
INSIG1, ITGA6, ITGAE, JARID2, KCND3, KDM3B, KDM5B, KDM8, KHDC4, KLF6, KMO, LAMC1, LCAT, LEF1, LEPR, LGR5, LONP2, LPA, LPIN2, LRRC1, LYVE1, LYZ, MAGED1, MAN1C1, MAP2K3,
MAP3K14, MAP3K4, MAP3K5, MAP4K4, MARCHF8, MARCKS, MARCO, MASP2, MAT1A, MCAM, MCL1, MCM3, MEG3, MFAP3L, MFF, MGLL, MINPP1, MLEC, MMP11, MMUT, MPC1, MPZL1, MRPS27, MT1M, MTR,
MUSTN1, MYOM1, N4BP2L1, NAMPT, NAMPTP1, NAP1L1, NAT2, NCOA3, NDN, NDRG2, NFIL3, NNMT, NNT, NQO2, NR1I2, NR1I3, NRG1, NSDHL, NUDT3, NUP133, NUP37, OBSL1, OGDHL, OSBPL1A, PALLD,
PAPSS1, PAPSS2, PCK1, PCK2, PDCD2, PDGFA, PDLIM5, PDXK, PDZK1, PEG10, PEMT, PFKFB1, PFKM, PIEZO2, PLAAT3, PLAG1, PLG, PLGLB2, PLVAP, PLXNC1, PMS1, PODXL, POLR1D, PON1, PPARGC1A,
PPP1CC, PPP1R1A, PPP1R2, PRG4, PRKCA, PRKD1, PRODH, PRR15L, PRUNE1, PSMD10, PSMD4, PTH1R, PTS, PXDC1, PZP, R3HDM1, RAB27A, RACGAP1, RANGRF, RAP2A, RBM12, RC3H2, RCL1, RCOR3, RDH16,
RELN, RETREG1, RHOBTB1, RIDA, RND3, RNF125, RNF38, RNF43, ROBO1, ROCK2, RPA1, RPS6KC1, RRP1B, SAA4, SAC3D1, SARDH, SCD, SCP2, SDHB, SDS, SEPHS1, SEPTIN2, SEPTIN8, SERPINB8, SERPINE1,
SERPINE2, SERPING1, SHBG, SHMT1, SIAH1, SIGIRR, SKAP1, SLC10A1, SLC1A1, SLC1A4, SLC20A1, SLC22A1, SLC22A7, SLC25A15, SLC25A36, SLC26A2, SLC27A2, SLC27A5, SLC37A4, SLC38A4, SLC3A1, SLC43A3, SLC46A3, SLF2, SLPI,
SMARCA4, SMARCC1, SMYD2, SMYD3, SNHG32, SNORA11, SOCS2, SOCS5, SORL1, SOX4, SP3, SPHAR, SQLE, SRD5A1, SRD5A2, SREBF2, ST3GAL6, STAB1, STAB2, STARD5, SUCLG2, SUCO, SYT17, TACC1, TARBP1,
TAT, TBC1D9, TBCE, TBX3, TDO2, TENM1, TENT5A, TFR2, TIA1, TMEM131L, TMEM243, TMF1, TMPRSS2, TNKS, TOMM20, TOR3A, TP53, TRIB1, TRIB2, TSKU, TSN, TSPYL4, TSPYL5, TUFT1, TULP4,
UBAP2, UBAP2L, UGGT1, UGP2, UGT1A9, UNC119B, UTRN, UXS1, VIPR1, VNN1, VPS45, VSIG4, VWF, WFS1, XDH, ZBTB38, ZC3H12A, ZFAND5, ZFTA, ZG16, ZGPAT, ZIM2, ZNF189

Set: 19061838-TableS3
Study: PMID:19061838
Link: http://genesigdb.org/genesigdb/signaturedetail.jsp?signatureId=19061838-TableS3
